Organism: Homo sapiens
Source: Harmonizome dataset DisGeNET Gene-Disease Associations
Set type: disease
Association: gene-disease associations curated from genetic association studies
Measurement: genetic association by data aggregation from genome-wide association and other genetic association studies

Genes (7):
COL1A1 COL1A2 CREB3L1 PPIB TAPT1 TRIP11 WNT1

Gene list: Beading Of Ribs
Link: https://www.disgenet.org/browser/0/1/0/C0426824
